# NR5A2 (nuclear receptor subfamily 5 group A member 2) (part 2 of 3)

Organism: Homo sapiens
Source: GTRD 20.06
Method: at least one ChIP-seq meta-cluster of the factor in the promoter, -1000 to +100 bp from the transcription start site

Bound genes, continued:
ENSG00000253455, ENSG00000253549, ENSG00000253605, ENSG00000253702, ENSG00000253852, ENSG00000253959, ENSG00000253966, ENSG00000254088, ENSG00000254367, ENSG00000254678, ENSG00000254732, ENSG00000254779, ENSG00000255136, ENSG00000255159, ENSG00000255198, ENSG00000255232, ENSG00000255236, ENSG00000255292, ENSG00000255427, ENSG00000255508, ENSG00000255513, ENSG00000255583, ENSG00000255749, ENSG00000255835, ENSG00000255966,
ENSG00000256007, ENSG00000256028, ENSG00000256044, ENSG00000256100, ENSG00000256500, ENSG00000256632, ENSG00000256826, ENSG00000256904, ENSG00000256906, ENSG00000256966, ENSG00000256982, ENSG00000257052, ENSG00000257113, ENSG00000257129, ENSG00000257135, ENSG00000257137, ENSG00000257155, ENSG00000257191, ENSG00000257221, ENSG00000257343, ENSG00000257488, ENSG00000257489, ENSG00000257512, ENSG00000257800, ENSG00000257839,
ENSG00000257896, ENSG00000258017, ENSG00000258044, ENSG00000258073, ENSG00000258091, ENSG00000258104, ENSG00000258120, ENSG00000258253, ENSG00000258271, ENSG00000258290, ENSG00000258311, ENSG00000258325, ENSG00000258358, ENSG00000258504, ENSG00000258529, ENSG00000258539, ENSG00000258566, ENSG00000258620, ENSG00000258653, ENSG00000258675, ENSG00000258685, ENSG00000258711, ENSG00000258718, ENSG00000258790, ENSG00000258876,
ENSG00000258957, ENSG00000259035, ENSG00000259053, ENSG00000259132, ENSG00000259315, ENSG00000259319, ENSG00000259349, ENSG00000259370, ENSG00000259430, ENSG00000259441, ENSG00000259459, ENSG00000259522, ENSG00000259635, ENSG00000259641, ENSG00000259669, ENSG00000259687, ENSG00000259709, ENSG00000259712, ENSG00000259786, ENSG00000259826, ENSG00000259867, ENSG00000259943, ENSG00000260000, ENSG00000260005, ENSG00000260173,
ENSG00000260234, ENSG00000260274, ENSG00000260352, ENSG00000260395, ENSG00000260430, ENSG00000260443, ENSG00000260469, ENSG00000260475, ENSG00000260479, ENSG00000260608, ENSG00000260657, ENSG00000260742, ENSG00000260905, ENSG00000260924, ENSG00000260976, ENSG00000261067, ENSG00000261220, ENSG00000261226, ENSG00000261227, ENSG00000261459, ENSG00000261514, ENSG00000261606, ENSG00000261717, ENSG00000261884, ENSG00000261886,
ENSG00000262099, ENSG00000262352, ENSG00000262583, ENSG00000262633, ENSG00000262678, ENSG00000262831, ENSG00000263307, ENSG00000263312, ENSG00000263460, ENSG00000263627, ENSG00000263963, ENSG00000264093, ENSG00000264150, ENSG00000264246, ENSG00000265028, ENSG00000265303, ENSG00000265982, ENSG00000266086, ENSG00000266149, ENSG00000266527, ENSG00000266561, ENSG00000266604, ENSG00000267005, ENSG00000267047, ENSG00000267174,
ENSG00000267239, ENSG00000267278, ENSG00000267280, ENSG00000267282, ENSG00000267417, ENSG00000267472, ENSG00000267526, ENSG00000267532, ENSG00000268083, ENSG00000268186, ENSG00000268364, ENSG00000268400, ENSG00000268564, ENSG00000268714, ENSG00000268750, ENSG00000268790, ENSG00000268858, ENSG00000268869, ENSG00000268889, ENSG00000269516, ENSG00000269546, ENSG00000269590, ENSG00000269811, ENSG00000269921, ENSG00000270136,
ENSG00000270252, ENSG00000270269, ENSG00000270313, ENSG00000270330, ENSG00000270332, ENSG00000270604, ENSG00000270607, ENSG00000270701, ENSG00000270714, ENSG00000270775, ENSG00000270781, ENSG00000270830, ENSG00000271040, ENSG00000271099, ENSG00000271187, ENSG00000271616, ENSG00000271888, ENSG00000271919, ENSG00000271991, ENSG00000272002, ENSG00000272104, ENSG00000272154, ENSG00000272162, ENSG00000272164, ENSG00000272172,
ENSG00000272195, ENSG00000272273, ENSG00000272298, ENSG00000272407, ENSG00000272410, ENSG00000272459, ENSG00000272524, ENSG00000272662, ENSG00000272734, ENSG00000272762, ENSG00000272822, ENSG00000272869, ENSG00000272888, ENSG00000272894, ENSG00000272931, ENSG00000272933, ENSG00000273004, ENSG00000273015, ENSG00000273154, ENSG00000273217, ENSG00000273299, ENSG00000273570, ENSG00000273654, ENSG00000273674, ENSG00000274430,
ENSG00000275038, ENSG00000275198, ENSG00000275381, ENSG00000275508, ENSG00000275527, ENSG00000275784, ENSG00000275827, ENSG00000275981, ENSG00000276302, ENSG00000276784, ENSG00000276828, ENSG00000276945, ENSG00000276958, ENSG00000277108, ENSG00000277527, ENSG00000277653, ENSG00000278050, ENSG00000278102, ENSG00000278144, ENSG00000278200, ENSG00000278638, ENSG00000278926, ENSG00000278934, ENSG00000278991, ENSG00000278999,
ENSG00000279135, ENSG00000279176, ENSG00000279227, ENSG00000279283, ENSG00000279322, ENSG00000279374, ENSG00000279407, ENSG00000279444, ENSG00000279476, ENSG00000279485, ENSG00000279499, ENSG00000279521, ENSG00000279584, ENSG00000279604, ENSG00000279609, ENSG00000279641, ENSG00000279794, ENSG00000279813, ENSG00000279865, ENSG00000279901, ENSG00000279917, ENSG00000279971, ENSG00000279992, ENSG00000280032, ENSG00000280046,
ENSG00000280129, ENSG00000280138, ENSG00000280178, ENSG00000280217, ENSG00000280232, ENSG00000280240, ENSG00000280311, ENSG00000280365, ENSG00000280426, ENSG00000280453, ENSG00000280537, ENSG00000280554, ENSG00000280987, ENSG00000281676, ENSG00000282413, ENSG00000282907, ENSG00000282988, ENSG00000282989, ENSG00000283138, ENSG00000283234, ENSG00000283299, ENSG00000283352, ENSG00000283563, ENTPD1-AS1, ENTPD3,
ENTPD3-AS1, ENTPD5, ENTPD8, ENTREP2, ENY2, EOLA1, EOLA1-DT, EP300-AS1, EP400, EP400P1, EPB41, EPB41L1, EPB41L4A, EPB41L5, EPG5, EPHA1, EPHA4, EPHA5, EPHA5-AS1, EPHB1, EPHB3, EPHB4, EPHX2, EPM2A, EPN3,
EPPK1, EPS8, ERAP1, ERBB4, ERC1, ERC2, ERCC1, ERCC6, ERCC8, ERG28, ERGIC1, ERGIC2, ERH, ERI2, ERICH6, ERLNC1, ERN1, ERO1A, ERRFI1, ERV3-1, ERVH48-1, ERVW-1, ESD, ESF1, ESPL1,
ESR1, ESRP2, ESRRA, ESRRB, ESYT1, ESYT2, ESYT3, ETFA, ETFDH, ETNK2, ETS2, ETV4, ETV7, EVI5, EVL, EWSAT1, EWSR1, EXD1, EXD2, EXD3, EXOC3L1, EXOC5, EXOC6, EXOSC4, EXOSC5,
EXOSC8, EXT1, EYA1, EZH1, EZR, F11R, F12, F2RL1, F7, FA2H, FAABTP, FAAP24, FABP2, FABP6, FADS2, FAM107B, FAM110A, FAM111A, FAM111A-DT, FAM117A, FAM117B, FAM133B, FAM13A, FAM149A, FAM157A,
FAM161A, FAM161B, FAM174B, FAM178B, FAM193B, FAM204A, FAM20A, FAM217B, FAM220A, FAM221A, FAM227B, FAM234A, FAM234B, FAM32A, FAM47E, FAM47E-STBD1, FAM53A, FAM76A, FAM86C2P, FANCA, FANCD2, FANCI, FANCM, FARP2, FARSA,
FASTK, FASTKD5, FBLN1, FBLN7, FBN2, FBRS, FBXL13, FBXL15, FBXL19, FBXL2, FBXL5, FBXL6, FBXO15, FBXO16, FBXO27, FBXO38, FBXO41, FBXO45, FBXO7, FBXW2, FBXW7, FCHO2, FCMR, FDPSP1, FDXACB1,
FDXR, FECH, FEM1B, FEN1, FER1L4, FER1L6, FERMT2, FERRY3, FEZ2, FGB, FGD3, FGD4, FGD5-AS1, FGD6, FGFBP2, FGFR1, FGG, FGGY, FHL1P1, FHL2, FHOD1, FIBCD1, FICD, FIRRM, FIS1,
FITM1, FKBP11, FKBP2, FKBP3, FKBP5, FKBP9, FLAD1, FLG-AS1, FLII, FLJ30679, FLNA, FLOT1, FLRT3, FLT3, FMC1-LUC7L2, FMO4, FMO9P, FN1, FNBP4, FNIP1, FOLH1, FOXC2, FOXK2, FOXL1, FOXN2,
FOXN3, FOXP2, FOXP4, FOXP4-AS1, FOXRED2, FPGS, FRA10AC1, FRAS1, FRAT1, FREM1, FREM2, FRMD4A, FRMD4B, FRMD6, FRRS1, FRS3, FRYL, FTCD, FTCDNL1, FTO, FTSJ3, FUCA1, FUT8, FUZ, FXR1,
FXYD2, FXYD6-AS1, FYTTD1, FZD1, FZD4-DT, FZD6, FZD8, G2E3, G3BP1, G6PC3, GABARAP, GABARAPL2, GABBR1, GABBR2, GABPA, GABPB2, GABRE, GADL1, GALK2, GALNT10, GALNT14, GALNT3, GALNT6, GALT, GAPDH,
GAR1, GAR1-DT, GARIN2, GARNL3, GARS1, GAS2L1, GAS5, GASK1B-AS1, GATA3, GATAD2A, GATAD2B, GATM, GBA1LP, GBE1, GBGT1, GCA, GCAT, GCDH, GCFC2, GCH1, GCK, GCLC, GCN1, GCNT2, GCSHP2,
GDAP1, GDAP2, GDI2, GDPD1, GDPD3, GDPGP1, GEM, GEN1, GET1, GET3, GET4, GFI1B, GFM1, GFM2, GFPT2, GFUS, GGA1, GGCX, GGH, GGT1, GGT6, GHR, GIGYF2, GIMAP2, GIN1,
GINM1, GIT2, GLB1, GLDC, GLI3, GLI4, GLIS2-AS1, GLIS3, GLRX, GLS, GLS2, GLTC1, GLUD1P3, GLYR1, GM2A, GMCL1, GMFB, GMNN, GMPSP1, GNA12, GNA13, GNA14-AS1, GNAI1, GNAS, GNB1L,
GNB2, GNB5, GNG4, GNG5, GNL1, GNS, GOLGA2P5, GOLGA5, GOLGA7B, GOLGA8A, GOLGB1, GOLIM4, GOLT1B, GON4L, GORAB, GOSR2, GOT1, GOT1-DT, GOT2P3, GPAA1, GPATCH2, GPATCH4, GPC1, GPC2, GPHN,
GPI, GPKOW, GPR107, GPR137, GPR148, GPR158, GPR160, GPR171, GPR180, GPR26, GPR3, GPR61, GPRC5A, GPRC5C, GPSM3, GPT2, GPX8, GRAMD4, GRB14, GRB2, GREB1, GRHL2, GRHL2-DT, GRIN1, GRK3,
GRK3-AS1, GRK4, GRK6, GRPEL1, GRSF1, GSDME, GSE1, GSPT1, GSR, GSTA3, GSTCD, GSTK1, GSTM4, GSTO1, GSTP1, GTF2A1, GTF2F2, GTF2H4, GTF3A, GTF3C1, GTF3C6, GTPBP2, GTPBP3, GTPBP4, GTPBP8,
GTSE1, GTSE1-DT, GUCD1, GUSB, GVQW3, H2AC11, H2AC20, H2AC7, H2AC8, H2AJ, H2BC21, H3-3A, H3-3B, H3C1, H3C6, H3C9P, H3P33, H4C1, H4C2, H4C8, HACE1, HACL1, HACL2, HADHA, HADHB,
HAGH, HAGHL, HAO1, HAPSTR1, HAS2, HAUS1, HBB, HBEGF, HBP1, HBS1L, HCAR1, HCG18, HCP5, HDAC2, HDAC7, HDC, HDDC3, HDHD5, HDHD5-AS1, HDLBP, HEATR3, HEATR4, HEATR5A, HEATR5A-DT, HECTD1,
HEG1, HELZ, HEMK1, HEMK2, HENMT1, HERC1, HERC4, HERC5, HERPUD2, HES1, HEXA, HEY1, HEY2-AS1, HGH1, HID1, HIF1A, HIF3A, HIGD2A, HIKESHI, HINT1, HIP1, HIRIP3, HLA-DMA, HLA-DMB, HLA-DOA,
HLA-F, HLCS, HLF, HLTF, HMG20A, HMGA1, HMGA2, HMGA2-AS1, HMGB1, HMGB1P43, HMGB3P22, HMGCR, HMGCS1, HMGN3, HMGN4, HMOX2, HNF4A-AS1, HNF4G, HNRNPA0, HNRNPA3, HNRNPAB, HNRNPC, HNRNPF, HNRNPH1, HNRNPH3,
HNRNPL, HOMER2, HOOK1, HOOK2, HORMAD1, HOXA6, HP, HP1BP3, HPCAL1, HPS1, HRAT17, HS1BP3-IT1, HS2ST1, HS6ST2, HSBP1, HSBP1L1, HSCB, HSD11B2, HSD17B3, HSD17B4, HSDL1, HSF2BP, HSH2D, HSP90AA1, HSP90AB1,
HSP90B1, HSPA2-AS1, HSPA4L, HSPA9, HSPB1, HSPBAP1, HSPH1, HTR2A-AS1, HUWE1, HVCN1, HYAL3, HYCC2, HYDIN, HYLS1, HYOU1, HYOU1-AS1, IARS1, IBTK, ICA1, ICA1L, ICAM2, ICAM4-AS1, ICAM5, ICE2, ID2-AS1,
IDH1, IDH1-AS1, IDH3A, IDI2, IDUA, IER3, IER5, IFI27L2, IFI44L, IFNAR1, IFRD1, IFRD2, IFT140, IFT172, IFT22, IFT27, IFT38, IFT43, IFT46, IFT56, IFT70B, IFT80, IFT81, IFT88, IGDCC3,
IGF1, IGF1R, IGF2BP1, IGFALS, IGFBP5, IGHMBP2, IGHV3-30-2, IGHVII-30-1, IGLV9-49, IGLVI-42, IGSF3, IGSF5, IGSF9, IK, IKBKG, IKZF3, IKZF5, IL10RA, IL10RB, IL13, IL13RA1, IL15RA, IL17RB, IL1RAP, IL1RN,
IL20, IL20RA, IL23A, IL26, IL36A, IL4I1, IL5, IL6R, IL6R-AS1, IL9RP4, ILF2, ILF3, ILF3-DT, ILK, IMMP2L, IMMT, IMP3, IMPDH1, INAVA, INHA, INO80C, INO80D, INO80E, INPP1, INPP5F,
INPP5J, INPP5K, INPPL1, INSYN1, INTS1, INTS10, INTS12, INTS14, INTS2, INTS4, INTS6, INTS8, IP6K1, IP6K2, IPMK, IPO11, IPO13, IPO4, IPPK, IQANK1, IQCB1, IQCE, IQCH, IQCH-AS1, IQCK,
IRAK3, IRAK4, IREB2, IRF9, IRX4, IRX6, ISG20L2, ISLR2, ISOC1, ISOC2, IST1, ISY1, ISY1-RAB43, ITFG2, ITFG2-AS1, ITGA5, ITGA7, ITGA9-AS1, ITGB2, ITGB3BP, ITGB4, ITGB5, ITLN2, ITM2B, ITPK1,
ITPKB, ITPKB-IT1, ITPR1, ITPR2, ITPRID2, IVD, IVNS1ABP, JADE2, JAK2, JAKMIP1, JAKMIP1-DT, JAM2, JARID2, JCAD, JDP2, JMJD1C, JMY, JPH1, JPT2, JPX, JUNB, JUP, KANK1, KANSL3, KARS1,
KAT14, KAT5, KAT7, KAT8, KATNA1, KATNAL1, KATNAL2, KATNB1, KAZALD1, KBTBD2, KBTBD4, KBTBD6, KBTBD6-DT, KCNAB1-AS1, KCNB1, KCNC1, KCNH2, KCNH5, KCNIP2, KCNIP3, KCNJ1, KCNJ15, KCNJ5-AS1, KCNJ6, KCNK13,
KCNK2, KCNK5, KCNMA1, KCNN3, KCTD1, KCTD10, KCTD21, KCTD21-AS1, KCTD3, KCTD5, KCTD9, KDM2A, KDM3A, KDM3B, KDM4B, KDM5A, KDM6A, KDM6B, KEAP1, KHDC1, KHDRBS3, KHSRP, KIAA0319L, KIAA0513, KIAA0586,
KIAA1191, KIAA1217, KIAA1958, KIDINS220, KIF13A, KIF21A, KIF23, KIF23-AS1, KIF26B, KIF2A, KIF9, KIFBP, KIFC3, KIN, KLC1, KLC4, KLF10, KLF11, KLF15, KLHDC1, KLHDC10, KLHDC2, KLHDC3, KLHDC9, KLHL17,
KLHL18, KLHL22, KLHL35, KLKB1, KLRG1, KMT2A, KMT2C, KMT2D, KMT2E, KMT5AP3, KNL1, KPNA2, KPNA7, KPNB1, KPNB1-DT, KPTN, KRABD2, KRAS, KRCC1, KRI1, KRT15, KRT18, KRT19, KRT39, KRT5,
KRT7, KRT7-AS, KRT8, KRT80, KRT87P, KRT8P31, KRTAP10-4, KRTAP3-1, KRTAP5-14P, KRTAP9-3, KRTAP9-8, KSR1, KSR2, L1CAM, L2HGDH, L3MBTL1, L3MBTL2, LACC1, LACTB, LACTB2, LAD1, LAMA2, LAMA5, LAMB1, LAMB3,
LAMC1, LAMP1, LAMTOR2, LAMTOR5, LAMTOR5-AS1, LAP3, LARP1, LARP4, LARS1, LARS2, LATS1, LCE2D, LCEP1, LCK, LCN2, LCOR, LDHA, LDHD, LDLRAD4, LEKR1, LEMD1-AS1, LEMD3, LENG1, LENG9, LETM2,
LETMD1, LFNG, LGALS3, LGALS3BP, LGMN, LHX6, LIAS, LIFR, LIFR-AS1, LIG3, LIMA1, LIMD1, LIMS1, LIN28B-AS1, LIN54, LINC00112, LINC00114, LINC00210, LINC00216, LINC00240, LINC00254, LINC00327, LINC00330, LINC00397, LINC00426,
LINC00471, LINC00479, LINC00494, LINC00517, LINC00523, LINC00662, LINC00665, LINC00667, LINC00670, LINC00680, LINC00698, LINC00858, LINC00940, LINC00974, LINC00987, LINC01010, LINC01101, LINC01121, LINC01140, LINC01224, LINC01260, LINC01271, LINC01275, LINC01293, LINC01322,
LINC01353, LINC01426, LINC01431, LINC01451, LINC01503, LINC01523, LINC01550, LINC01551, LINC01562, LINC01567, LINC01585, LINC01607, LINC01639, LINC01649, LINC01671, LINC01686, LINC01694, LINC01724, LINC01775, LINC01781, LINC01825, LINC01874, LINC01877, LINC01950, LINC01962,
LINC01978, LINC02026, LINC02067, LINC02133, LINC02159, LINC02168, LINC02202, LINC02236, LINC02240, LINC02251, LINC02282, LINC02288, LINC02292, LINC02321, LINC02343, LINC02388, LINC02395, LINC02401, LINC02408, LINC02412, LINC02421, LINC02424, LINC02425, LINC02453, LINC02482,
LINC02518, LINC02532, LINC02569, LINC02579, LINC02620, LINC02621, LINC02643, LINC02652, LINC02669, LINC02683, LINC02709, LINC02733, LINC02753, LINC02761, LINC02798, LINC02846, LINC02851, LINC02869, LINC02875, LINC02889, LINC02901, LINC02908, LINC02983, LINC02985, LINC02987,
LINC03009, LINC03016, LINC03133, LINC03146, LINGO1, LIPE, LIPG, LIPH, LIPT2, LLGL2, LMAN1, LMAN1L, LMAN2, LMBR1, LMCD1, LMF1, LMNA, LMNB1, LMNB1-DT, LMTK3, LNC-LBCS, LNCOC1, LNPEP, LNPK, LNX1,
LNX1-AS2, LNX2, LOC100130268, LOC100419685, LOC100420096, LOC100421246, LOC100422399, LOC100506405, LOC100533667, LOC100996660, LOC101927269, LOC101927377, LOC101927702, LOC101928596, LOC101929566, LOC101929609, LOC102723324, LOC102723838, LOC102724323, LOC105369147, LOC105370047, LOC105370532, LOC105370777, LOC105370906, LOC105370941,
LOC105371062, LOC105371956, LOC105372430, LOC105372710, LOC105373346, LOC105375743, LOC105375924, LOC105377480, LOC105379699, LOC107983981, LOC107984948, LOC107985122, LOC107985532, LOC107985535, LOC107986837, LOC107986951, LOC112267992, LOC112268411, LOC124900192, LOC124900291, LOC124900349, LOC124900369, LOC124900444, LOC124900453, LOC124900522,
LOC124900638, LOC124900883, LOC124902081, LOC124902108, LOC124902337, LOC124902815, LOC124903031, LOC124903372, LOC124903387, LOC124903421, LOC124903523, LOC124903667, LOC124903956, LOC124904039, LOC124904048, LOC124904154, LOC124904582, LOC124904890, LOC124905119, LOC124905258, LOC124906143, LOC124906340, LOC124906380, LOC124909446, LOC127814295,
LOC283038, LOC283683, LOC375196, LOC390332, LOC400627, LOC645967, LOC646012, LONP1, LOXL1-AS1, LPAR2, LPCAT2, LPIN2, LPP, LRATD2, LRBA, LRCH1, LRCH4, LRFN4, LRIG1, LRIG2, LRIG2-DT, LRIG3, LRP10, LRP2BP, LRP4-AS1,
LRRC1, LRRC14, LRRC26, LRRC27, LRRC37A3, LRRC46, LRRC49, LRRC51, LRRC71, LRRC75A, LRRC8B, LRRC8D, LRRC9, LRRD1, LSMEM1, LTBP3, LTBP4, LTC4S, LTK, LTO1, LTV1, LUC7L, LUC7L3, LUM, LVRN,
LXN, LY6D, LYAR, LYPLAL1, LYRM2, LYRM7, LYSMD1, LYVE1, LZTR1, LZTS2, M6PR, MACIR, MACROD1, MACROD2-IT1, MAD1L1, MAD2L1BP, MAF, MAFK, MAG, MAGI1, MAHAC, MAIP1, MALRD1, MALSU1, MAN1A2,
MAN1B1, MAN2A1, MAN2A2, MAN2C1, MAP1A, MAP1LC3B, MAP1S, MAP2K7, MAP3K10, MAP3K11, MAP3K12, MAP3K13, MAP3K3, MAP3K6, MAP3K8, MAP3K9, MAP3K9-DT, MAP4, MAP4K1, MAP4K3, MAPK10, MAPK14, MAPK3, MAPK6, MAPK8,
MAPK8IP1, MAPKAPK3, MAPKBP1, MAPRE3, MAPT, MARCHF10, MARCHF5, MARCHF6, MARF1, MARK3, MARVELD1, MARVELD3, MAST4, MASTL, MAT2A, MAT2B, MATCAP2, MATN2, MB, MBD5, MBD6, MBNL1, MBOAT1, MBTPS1, MC3R,
MCAM, MCEE, MCF2L2, MCFD2, MCL1, MCM10, MCM2, MCM3AP, MCM4, MCM6, MCM8, MCRIP2, MCTP1, MDGA2, MDK, MDM2, MDM4, MDN1, MDS2, ME1, MEAK7, MECOM, MED12, MED13, MED13L,
MED15, MED16, MED19, MED23, MED24, MED26, MED27, MEF2C, MEF2C-AS1, MEF2C-AS2, MEF2D, MEGF11, MEIOB, MEIOC, MEIS1, MEP1A, MEPCE, MESP1, MEST, METAP1D, METAP2, Metazoa_SRP, METRNL, METTL13, METTL16,
METTL18, METTL23, METTL25B, METTL2B, METTL4, METTL8, MEX3A, MEX3D, MFAP1, MFAP4, MFF, MFF-DT, MFGE8, MFSD2A, MFSD6, MGAT2, MGAT4B, MGAT5, MGLL, MGME1, MGMT, MGP, MGRN1, MIA2, MIB1,
MICA, MICOS10, MICOS10-DT, MICU1, MICU2, MIDEAS, MIDN, MIEF1, MIF, MIMS2, MINDY1, MINDY4, MINPP1, MIPOL1, MIR1206, MIR1207, MIR1245B, MIR1252, MIR1273C, MIR141, MIR181A1, MIR181B1, MIR1915, MIR1915HG, MIR193A,
MIR194-2HG, MIR203A, MIR2117HG, MIR22HG, MIR300, MIR301B, MIR3150A, MIR3153, MIR3163, MIR3190, MIR3621, MIR3622B, MIR3650, MIR365A, MIR375, MIR3925, MIR3975, MIR4256, MIR4259, MIR4300HG, MIR4305, MIR4435-2, MIR4449, MIR4457, MIR4470,
MIR4472-2, MIR4478, MIR4487, MIR4505, MIR4512, MIR4519, MIR4521, MIR4669, MIR4716, MIR5093, MIR5189, MIR548A3, MIR548AA1, MIR548AE1, MIR548O2, MIR550A1, MIR550A2, MIR550B1, MIR5580, MIR567, MIR5681A, MIR5689HG, MIR5694, MIR5696, MIR6070,
MIR6077, MIR6089, MIR616, MIR6737, MIR6775, MIR6827, MIR6835, MIR6839, MIR6854, MIR6881, MIR759, MIR762HG, MIR7973-2, MIR9-1HG, MIR9-3HG, MIR933, MIR99AHG, MIRLET7IHG, MIS18BP1, MITD1, MITF, MIX23, MKKS, MKRN2, MKS1,
MKX, MLF1, MLF1-DT, MLH3, MLLT1, MLLT11, MLST8, MLYCD, MMAB, MMACHC, MMP16, MMP3, MMRN1, MMRN2, MNS1, MOB1A, MOB1B, MOCS2, MOGAT3, MOGS, MON2, MORC2, MORF4L1, MOS, MOSMO,
MOSPD1, MPDU1, MPDU1-AS1, MPHOSPH10, MPHOSPH6, MPHOSPH9, MPI, MPLKIP, MPPE1, MPZL2, MPZL3, MR1, MRFAP1, MRFAP1L2, MROH6, MROH7, MROH7-TTC4, MRPL1, MRPL21, MRPL22, MRPL24, MRPL28, MRPL3, MRPL30, MRPL34,
MRPL4, MRPL46, MRPL47, MRPL48, MRPL51, MRPL58, MRPL9, MRPS10, MRPS2, MRPS24, MRPS30, MRPS30-DT, MRPS31, MRPS34, MRPS5, MRRF, MRTO4, MSANTD4, MSH2, MSH5, MSH5-SAPCD1, MSI2, MSL2, MSLNL, MSRB1,
MST1L, MT-CO1, MT-CO3, MT-CYB, MT-ND3, MT-ND4, MT-ND4L, MT-ND6, MT-RNR1, MT-TA, MT-TC, MT-TE, MT-TF, MT-TG, MT-TN, MT-TP, MT-TQ, MT-TR, MT-TT, MT-TW, MT-TY, MTA1, MTA2, MTARC2, MTATP6P22,
MTBP, MTCO3P12, MTCO3P5, MTCYBP11, MTCYBP18, MTCYBP33, MTERF1, MTF2, MTFP1, MTG2, MTHFD1, MTHFD2, MTHFD2L, MTHFR, MTHFS, MTHFSD, MTIF2, MTMR11, MTMR12, MTMR3, MTMR8, MTND4P16, MTND5P11, MTND5P23, MTND6P33,
MTND6P4, MTRES1, MTREX, MTRF1L, MTRFR, MTRR, MTTP, MTURN, MTUS1, MTX1LP, MUC1, MUC12-AS1, MUC19, MUC5B, MUS81, MVB12A, MVK, MVP, MX1, MX2, MXD3, MXRA7, MYBPC1, MYCBPAP, MYEF2,
MYG1, MYG1-AS1, MYH10, MYH16, MYH9, MYH9-DT, MYL12B, MYL5, MYL6, MYL6B, MYMK, MYNN, MYO10, MYO18A, MYO19, MYO1B, MYO5A, MYO5C, MYO9A, MYOM1, MYORG, MYRFL, MYT1L, MZT1, N4BP2L1,
N4BP2L2, N4BP3, NAA16, NAA20, NAA38, NAA50, NAA80, NAALADL2, NAALADL2-AS3, NABP2, NACA, NACA4P, NADK2, NAGPA, NANOGP3, NAP1L1, NAP1L4, NAP1L5P1, NAV2, NAV3, NAXD-AS1, NBEAL1, NBEAL2, NBEAP2, NBPF1,
NCAM2, NCAPD2, NCAPG, NCAPG2, NCBP1, NCBP2, NCBP2AS2, NCBP3, NCDN, NCEH1, NCK1, NCKAP5-AS2, NCOA3, NCOA4, NCOA7, NCOR2, NDE1, NDRG1, NDUFA12, NDUFA2, NDUFAF1, NDUFAF2, NDUFAF6, NDUFB1, NDUFB2,
NDUFB2-AS1, NDUFB3, NDUFB4P10, NDUFB5, NDUFB9, NDUFC1, NDUFS1, NDUFS3, NDUFS4, NDUFS7, NDUFS8, NEAT1, NEBL, NECAP1, NECTIN4, NEDD4, NEFHP2, NEIL1, NEK10, NEK3, NEK7, NELL2, NEMP2, NEMP2-DT, NET1,
NETO1, NEURL2, NEUROG1, NFASC, NFATC4, NFE2, NFE2L1, NFE2L1-DT, NFE2L2, NFIC, NFKBIA, NFKBIL1, NFKBIZ, NFX1, NFXL1, NFYA, NGLY1, NHEJ1, NHERF2, NHLRC1, NHLRC2, NHLRC3, NHLRC4, NIBAN1, NIBAN2
